Stage 4S Neuroblastoma
Homo sapiens, Harmonizome dataset DisGeNET Gene-Disease Associations

Link: https://www.disgenet.org/browser/0/1/0/C1135161
Set type: disease
Association: gene-disease associations curated from genetic association studies
Measurement: genetic association by data aggregation from genome-wide association and other genetic association studies

Genes (44):
ARG1 ATN1 BCL2 CASP8 CCND1 CD163 CHPT1 CXCL12 DCC DCX DDC DHDDS EFS ELAVL4 EVI5 FOXP3 GPC2 GZMB HDAC8 HK2 IL10 IL21 IL22 IL6 KMT2A
L1CAM LPAR1 MCL1 MICOS10-NBL1 MTHFD2 MYCN NBL1 NF1 PAICS PPT1 PYCARD SST ST8SIA2 STC2 TAC1 TBC1D1 TH TINAGL1 VEGFA
